Organism: Candida parapsilosis CDC317
Source: Gene Ontology annotations
Aspect: molecular function
Evidence codes: IEA electronic annotation

Genes annotated directly (1):
- CPAR2_807870 (uncharacterized protein): enables, IEA

GO term: intramolecular lyase activity
The catalysis of certain rearrangements of a molecule to break or form a ring.
Identifier: GO:0016872
Parent terms: is a isomerase activity
